Organism: Homo sapiens
Source: Human Phenotype Ontology gene annotations

Genes with this phenotype in their diseases (1):
- RPIA (ribose 5-phosphate isomerase A): ribose-5-P isomerase deficiency (OMIM:608611)

Phenotype: Decreased CSF erythritol concentration
Concentration of erythritol in the cerebrospinal fluid below the lower limit of normal.
Identifier: HP:0410056
Synonyms: Decreased level of erythritol in cerebrospinal fluid
Parent terms: is a Abnormal CSF metabolite concentration
